# regulation of endocytosis (GO:0030100)

Organism: Homo sapiens
Source: miEAA, GO Annotations indirect mature

microRNAs (698):
hsa-let-7a-3p, hsa-let-7a-5p, hsa-let-7b-3p, hsa-let-7b-5p, hsa-let-7c-5p, hsa-let-7d-5p, hsa-let-7e-5p, hsa-let-7f-1-3p, hsa-let-7f-5p, hsa-let-7g-5p, hsa-let-7i-5p, hsa-miR-1-3p, hsa-miR-100-3p, hsa-miR-103a-3p, hsa-miR-103b, hsa-miR-106a-5p, hsa-miR-106b-5p, hsa-miR-107, hsa-miR-1178-3p, hsa-miR-1178-5p, hsa-miR-1184, hsa-miR-1205, hsa-miR-1207-5p, hsa-miR-1208, hsa-miR-122-3p,
hsa-miR-122-5p, hsa-miR-1229-3p, hsa-miR-1231, hsa-miR-1233-5p, hsa-miR-1236-3p, hsa-miR-1237-3p, hsa-miR-124-3p, hsa-miR-1245a, hsa-miR-1248, hsa-miR-1251-5p, hsa-miR-1258, hsa-miR-125a-5p, hsa-miR-125b-5p, hsa-miR-1262, hsa-miR-1266-3p, hsa-miR-1269a, hsa-miR-1269b, hsa-miR-127-5p, hsa-miR-1270, hsa-miR-1272, hsa-miR-1273h-5p, hsa-miR-1277-5p, hsa-miR-128-1-5p, hsa-miR-128-2-5p, hsa-miR-128-3p,
hsa-miR-1286, hsa-miR-1287-3p, hsa-miR-1288-3p, hsa-miR-129-5p, hsa-miR-1291, hsa-miR-1292-3p, hsa-miR-1293, hsa-miR-1295b-3p, hsa-miR-1303, hsa-miR-1304-3p, hsa-miR-130a-3p, hsa-miR-130b-3p, hsa-miR-130b-5p, hsa-miR-132-3p, hsa-miR-1323, hsa-miR-1343-3p, hsa-miR-138-2-3p, hsa-miR-139-5p, hsa-miR-140-3p, hsa-miR-143-5p, hsa-miR-146a-5p, hsa-miR-146b-5p, hsa-miR-148b-3p, hsa-miR-149-3p, hsa-miR-149-5p,
hsa-miR-150-5p, hsa-miR-1537-3p, hsa-miR-1537-5p, hsa-miR-154-5p, hsa-miR-155-5p, hsa-miR-15a-5p, hsa-miR-15b-5p, hsa-miR-16-5p, hsa-miR-17-3p, hsa-miR-17-5p, hsa-miR-181a-5p, hsa-miR-181c-3p, hsa-miR-182-5p, hsa-miR-183-5p, hsa-miR-185-3p, hsa-miR-185-5p, hsa-miR-186-3p, hsa-miR-188-3p, hsa-miR-188-5p, hsa-miR-18a-3p, hsa-miR-1908-5p, hsa-miR-1909-3p, hsa-miR-190a-3p, hsa-miR-1910-3p, hsa-miR-1915-5p,
hsa-miR-192-3p, hsa-miR-193a-3p, hsa-miR-193b-3p, hsa-miR-194-3p, hsa-miR-195-5p, hsa-miR-196a-5p, hsa-miR-1976, hsa-miR-198, hsa-miR-19a-3p, hsa-miR-19b-3p, hsa-miR-203a-3p, hsa-miR-204-3p, hsa-miR-204-5p, hsa-miR-205-5p, hsa-miR-20a-5p, hsa-miR-20b-5p, hsa-miR-21-5p, hsa-miR-210-3p, hsa-miR-210-5p, hsa-miR-211-5p, hsa-miR-212-3p, hsa-miR-214-3p, hsa-miR-218-5p, hsa-miR-22-3p, hsa-miR-221-5p,
hsa-miR-222-3p, hsa-miR-2276-5p, hsa-miR-2278, hsa-miR-2355-5p, hsa-miR-23a-3p, hsa-miR-23b-3p, hsa-miR-24-3p, hsa-miR-2682-5p, hsa-miR-26a-1-3p, hsa-miR-26b-5p, hsa-miR-27a-3p, hsa-miR-27b-3p, hsa-miR-2861, hsa-miR-296-3p, hsa-miR-29a-3p, hsa-miR-29b-1-5p, hsa-miR-300, hsa-miR-301a-3p, hsa-miR-301a-5p, hsa-miR-301b-3p, hsa-miR-301b-5p, hsa-miR-302a-3p, hsa-miR-302b-3p, hsa-miR-302c-3p, hsa-miR-302d-3p,
hsa-miR-302e, hsa-miR-3074-5p, hsa-miR-30a-5p, hsa-miR-30b-3p, hsa-miR-30b-5p, hsa-miR-30c-1-3p, hsa-miR-30c-2-3p, hsa-miR-30c-5p, hsa-miR-30d-5p, hsa-miR-30e-5p, hsa-miR-31-3p, hsa-miR-31-5p, hsa-miR-3117-3p, hsa-miR-3120-5p, hsa-miR-3121-3p, hsa-miR-3121-5p, hsa-miR-3122, hsa-miR-3135b, hsa-miR-3148, hsa-miR-3149, hsa-miR-3150a-5p, hsa-miR-3150b-3p, hsa-miR-3150b-5p, hsa-miR-3152-5p, hsa-miR-3158-5p,
hsa-miR-3163, hsa-miR-3165, hsa-miR-3169, hsa-miR-3173-3p, hsa-miR-3183, hsa-miR-3184-5p, hsa-miR-3185, hsa-miR-3187-3p, hsa-miR-3190-3p, hsa-miR-3190-5p, hsa-miR-3202, hsa-miR-328-3p, hsa-miR-335-3p, hsa-miR-335-5p, hsa-miR-340-3p, hsa-miR-340-5p, hsa-miR-342-3p, hsa-miR-34a-5p, hsa-miR-34b-5p, hsa-miR-3609, hsa-miR-3616-3p, hsa-miR-362-3p, hsa-miR-3621, hsa-miR-3622b-5p, hsa-miR-363-5p,
hsa-miR-3650, hsa-miR-3652, hsa-miR-365a-5p, hsa-miR-365b-5p, hsa-miR-3660, hsa-miR-3662, hsa-miR-3663-5p, hsa-miR-3666, hsa-miR-3667-3p, hsa-miR-367-5p, hsa-miR-3672, hsa-miR-3681-5p, hsa-miR-3688-3p, hsa-miR-3689a-3p, hsa-miR-3689b-3p, hsa-miR-3689c, hsa-miR-3689d, hsa-miR-3691-5p, hsa-miR-3714, hsa-miR-372-3p, hsa-miR-373-3p, hsa-miR-374a-5p, hsa-miR-375-3p, hsa-miR-376a-3p, hsa-miR-376b-3p,
hsa-miR-378a-5p, hsa-miR-381-3p, hsa-miR-383-3p, hsa-miR-3908, hsa-miR-3913-5p, hsa-miR-3919, hsa-miR-3924, hsa-miR-3925-5p, hsa-miR-3928-5p, hsa-miR-3929, hsa-miR-3973, hsa-miR-409-5p, hsa-miR-423-3p, hsa-miR-423-5p, hsa-miR-424-5p, hsa-miR-425-5p, hsa-miR-4252, hsa-miR-4255, hsa-miR-4257, hsa-miR-4269, hsa-miR-4275, hsa-miR-4279, hsa-miR-4283, hsa-miR-4287, hsa-miR-4290,
hsa-miR-4293, hsa-miR-4294, hsa-miR-4295, hsa-miR-4300, hsa-miR-4306, hsa-miR-4307, hsa-miR-4319, hsa-miR-4329, hsa-miR-4418, hsa-miR-4428, hsa-miR-4430, hsa-miR-4433a-3p, hsa-miR-4433b-3p, hsa-miR-4435, hsa-miR-4436b-3p, hsa-miR-4437, hsa-miR-4443, hsa-miR-4446-5p, hsa-miR-4453, hsa-miR-4454, hsa-miR-4458, hsa-miR-4464, hsa-miR-4476, hsa-miR-4477b, hsa-miR-4478,
hsa-miR-4483, hsa-miR-4489, hsa-miR-4492, hsa-miR-4494, hsa-miR-4498, hsa-miR-4499, hsa-miR-449c-5p, hsa-miR-4500, hsa-miR-4505, hsa-miR-4508, hsa-miR-450a-1-3p, hsa-miR-4510, hsa-miR-4511, hsa-miR-4515, hsa-miR-4517, hsa-miR-4520-2-3p, hsa-miR-4526, hsa-miR-4529-3p, hsa-miR-4529-5p, hsa-miR-4533, hsa-miR-4536-5p, hsa-miR-4538, hsa-miR-454-3p, hsa-miR-455-3p, hsa-miR-4632-5p,
hsa-miR-4644, hsa-miR-4646-5p, hsa-miR-4651, hsa-miR-4652-5p, hsa-miR-4656, hsa-miR-4666a-3p, hsa-miR-4672, hsa-miR-4674, hsa-miR-4683, hsa-miR-4684-5p, hsa-miR-4685-3p, hsa-miR-4687-5p, hsa-miR-4690-5p, hsa-miR-4693-3p, hsa-miR-4695-5p, hsa-miR-4701-3p, hsa-miR-4701-5p, hsa-miR-4706, hsa-miR-4718, hsa-miR-4720-3p, hsa-miR-4720-5p, hsa-miR-4722-3p, hsa-miR-4722-5p, hsa-miR-4723-3p, hsa-miR-4723-5p,
hsa-miR-4724-3p, hsa-miR-4728-5p, hsa-miR-4731-5p, hsa-miR-4735-5p, hsa-miR-4740-5p, hsa-miR-4747-3p, hsa-miR-4747-5p, hsa-miR-4749-3p, hsa-miR-4749-5p, hsa-miR-4751, hsa-miR-4753-3p, hsa-miR-4755-3p, hsa-miR-4755-5p, hsa-miR-4756-3p, hsa-miR-4759, hsa-miR-4760-3p, hsa-miR-4760-5p, hsa-miR-4761-5p, hsa-miR-4763-3p, hsa-miR-4768-3p, hsa-miR-4768-5p, hsa-miR-4774-3p, hsa-miR-4779, hsa-miR-4780, hsa-miR-4781-5p,
hsa-miR-4784, hsa-miR-4789-5p, hsa-miR-4793-5p, hsa-miR-4796-3p, hsa-miR-4799-3p, hsa-miR-4802-5p, hsa-miR-483-3p, hsa-miR-484, hsa-miR-485-5p, hsa-miR-488-3p, hsa-miR-490-3p, hsa-miR-493-5p, hsa-miR-494-3p, hsa-miR-497-3p, hsa-miR-497-5p, hsa-miR-4999-3p, hsa-miR-4999-5p, hsa-miR-5001-5p, hsa-miR-5003-3p, hsa-miR-5006-3p, hsa-miR-5007-3p, hsa-miR-5008-5p, hsa-miR-5009-5p, hsa-miR-500a-5p, hsa-miR-500b-3p,
hsa-miR-5011-5p, hsa-miR-504-3p, hsa-miR-506-3p, hsa-miR-5089-5p, hsa-miR-509-3-5p, hsa-miR-509-5p, hsa-miR-510-3p, hsa-miR-512-3p, hsa-miR-515-5p, hsa-miR-5189-3p, hsa-miR-5192, hsa-miR-5196-3p, hsa-miR-5196-5p, hsa-miR-5197-3p, hsa-miR-519a-3p, hsa-miR-519b-3p, hsa-miR-519c-3p, hsa-miR-519d-3p, hsa-miR-519d-5p, hsa-miR-519e-5p, hsa-miR-520a-3p, hsa-miR-520b-3p, hsa-miR-520c-3p, hsa-miR-520d-3p, hsa-miR-520e-3p,
hsa-miR-520f-3p, hsa-miR-520g-3p, hsa-miR-520h, hsa-miR-526b-3p, hsa-miR-526b-5p, hsa-miR-539-5p, hsa-miR-542-3p, hsa-miR-548a-5p, hsa-miR-548aa, hsa-miR-548ab, hsa-miR-548ad-5p, hsa-miR-548ae-3p, hsa-miR-548ae-5p, hsa-miR-548ah-3p, hsa-miR-548ah-5p, hsa-miR-548aj-3p, hsa-miR-548ak, hsa-miR-548am-3p, hsa-miR-548am-5p, hsa-miR-548ap-3p, hsa-miR-548ap-5p, hsa-miR-548aq-3p, hsa-miR-548aq-5p, hsa-miR-548ar-5p, hsa-miR-548as-5p,
hsa-miR-548au-5p, hsa-miR-548av-3p, hsa-miR-548ay-5p, hsa-miR-548az-5p, hsa-miR-548b-3p, hsa-miR-548b-5p, hsa-miR-548bb-5p, hsa-miR-548c-3p, hsa-miR-548c-5p, hsa-miR-548d-5p, hsa-miR-548e-5p, hsa-miR-548g-3p, hsa-miR-548h-5p, hsa-miR-548i, hsa-miR-548j-3p, hsa-miR-548j-5p, hsa-miR-548m, hsa-miR-548o-3p, hsa-miR-548o-5p, hsa-miR-548p, hsa-miR-548s, hsa-miR-548t-3p, hsa-miR-548t-5p, hsa-miR-548u, hsa-miR-548w,
hsa-miR-548x-3p, hsa-miR-548y, hsa-miR-551b-5p, hsa-miR-5579-3p, hsa-miR-5580-5p, hsa-miR-5586-3p, hsa-miR-5588-5p, hsa-miR-5589-5p, hsa-miR-559, hsa-miR-5591-5p, hsa-miR-568, hsa-miR-5680, hsa-miR-5681a, hsa-miR-5684, hsa-miR-5692b, hsa-miR-5692c, hsa-miR-5693, hsa-miR-5695, hsa-miR-5698, hsa-miR-570-3p, hsa-miR-571, hsa-miR-576-3p, hsa-miR-5787, hsa-miR-583, hsa-miR-588,
hsa-miR-593-5p, hsa-miR-596, hsa-miR-605-3p, hsa-miR-605-5p, hsa-miR-6072, hsa-miR-608, hsa-miR-6081, hsa-miR-6089, hsa-miR-609, hsa-miR-6090, hsa-miR-6124, hsa-miR-6127, hsa-miR-6129, hsa-miR-6130, hsa-miR-6131, hsa-miR-6132, hsa-miR-6133, hsa-miR-6134, hsa-miR-615-3p, hsa-miR-619-5p, hsa-miR-620, hsa-miR-623, hsa-miR-626, hsa-miR-634, hsa-miR-636,
hsa-miR-640, hsa-miR-642a-3p, hsa-miR-642a-5p, hsa-miR-642b-3p, hsa-miR-649, hsa-miR-6499-3p, hsa-miR-6505-5p, hsa-miR-6506-5p, hsa-miR-6507-5p, hsa-miR-651-3p, hsa-miR-6510-5p, hsa-miR-6511a-5p, hsa-miR-6511b-5p, hsa-miR-6513-3p, hsa-miR-6513-5p, hsa-miR-6514-3p, hsa-miR-6514-5p, hsa-miR-6515-5p, hsa-miR-653-3p, hsa-miR-655-5p, hsa-miR-659-3p, hsa-miR-660-3p, hsa-miR-661, hsa-miR-663a, hsa-miR-665,
hsa-miR-6715b-3p, hsa-miR-6715b-5p, hsa-miR-6719-3p, hsa-miR-6721-5p, hsa-miR-6722-3p, hsa-miR-6726-5p, hsa-miR-6727-3p, hsa-miR-6730-3p, hsa-miR-6730-5p, hsa-miR-6731-5p, hsa-miR-6734-3p, hsa-miR-6735-5p, hsa-miR-6736-5p, hsa-miR-6742-3p, hsa-miR-6745, hsa-miR-6747-3p, hsa-miR-6748-5p, hsa-miR-6749-3p, hsa-miR-6750-5p, hsa-miR-6752-3p, hsa-miR-6756-5p, hsa-miR-6758-5p, hsa-miR-6760-3p, hsa-miR-6760-5p, hsa-miR-6766-5p,
hsa-miR-6768-5p, hsa-miR-6769a-5p, hsa-miR-6769b-3p, hsa-miR-6769b-5p, hsa-miR-6771-3p, hsa-miR-6772-5p, hsa-miR-6773-3p, hsa-miR-6775-3p, hsa-miR-6776-5p, hsa-miR-6778-3p, hsa-miR-6778-5p, hsa-miR-6779-5p, hsa-miR-6780a-3p, hsa-miR-6780a-5p, hsa-miR-6780b-3p, hsa-miR-6781-5p, hsa-miR-6782-3p, hsa-miR-6783-3p, hsa-miR-6784-5p, hsa-miR-6785-5p, hsa-miR-6787-5p, hsa-miR-6788-5p, hsa-miR-6790-3p, hsa-miR-6791-3p, hsa-miR-6795-3p,
hsa-miR-6799-5p, hsa-miR-6800-3p, hsa-miR-6801-3p, hsa-miR-6802-5p, hsa-miR-6806-3p, hsa-miR-6806-5p, hsa-miR-6807-5p, hsa-miR-6808-5p, hsa-miR-6809-3p, hsa-miR-6809-5p, hsa-miR-6810-3p, hsa-miR-6811-5p, hsa-miR-6815-5p, hsa-miR-6817-3p, hsa-miR-6821-3p, hsa-miR-6822-5p, hsa-miR-6825-5p, hsa-miR-6826-3p, hsa-miR-6826-5p, hsa-miR-6827-3p, hsa-miR-6827-5p, hsa-miR-6828-5p, hsa-miR-6829-3p, hsa-miR-6833-3p, hsa-miR-6836-3p,
hsa-miR-6836-5p, hsa-miR-6838-5p, hsa-miR-6842-3p, hsa-miR-6843-3p, hsa-miR-6847-3p, hsa-miR-6848-3p, hsa-miR-6849-3p, hsa-miR-6849-5p, hsa-miR-6851-5p, hsa-miR-6852-5p, hsa-miR-6856-5p, hsa-miR-6857-3p, hsa-miR-6861-3p, hsa-miR-6864-3p, hsa-miR-6865-5p, hsa-miR-6866-3p, hsa-miR-6866-5p, hsa-miR-6868-3p, hsa-miR-6869-5p, hsa-miR-6870-3p, hsa-miR-6870-5p, hsa-miR-6873-3p, hsa-miR-6873-5p, hsa-miR-6874-5p, hsa-miR-6876-3p,
hsa-miR-6876-5p, hsa-miR-6878-5p, hsa-miR-6879-3p, hsa-miR-6879-5p, hsa-miR-6880-5p, hsa-miR-6881-3p, hsa-miR-6883-5p, hsa-miR-6884-5p, hsa-miR-6885-3p, hsa-miR-6887-3p, hsa-miR-6891-3p, hsa-miR-6891-5p, hsa-miR-6892-3p, hsa-miR-6893-5p, hsa-miR-6894-3p, hsa-miR-6894-5p, hsa-miR-7106-5p, hsa-miR-7108-3p, hsa-miR-7110-3p, hsa-miR-7111-3p, hsa-miR-7111-5p, hsa-miR-7152-5p, hsa-miR-7153-3p, hsa-miR-7153-5p, hsa-miR-7154-3p,
hsa-miR-7156-3p, hsa-miR-7160-5p, hsa-miR-7161-5p, hsa-miR-7162-3p, hsa-miR-744-5p, hsa-miR-7515, hsa-miR-760, hsa-miR-762, hsa-miR-765, hsa-miR-766-5p, hsa-miR-767-5p, hsa-miR-7843-5p, hsa-miR-7844-5p, hsa-miR-7847-3p, hsa-miR-7849-3p, hsa-miR-7851-3p, hsa-miR-7854-3p, hsa-miR-7976, hsa-miR-7977, hsa-miR-8055, hsa-miR-8058, hsa-miR-8061, hsa-miR-8065, hsa-miR-8071, hsa-miR-8073,
hsa-miR-8076, hsa-miR-8079, hsa-miR-8080, hsa-miR-8083, hsa-miR-8084, hsa-miR-8087, hsa-miR-8485, hsa-miR-873-5p, hsa-miR-877-3p, hsa-miR-877-5p, hsa-miR-887-5p, hsa-miR-889-3p, hsa-miR-920, hsa-miR-92a-1-5p, hsa-miR-92a-3p, hsa-miR-93-3p, hsa-miR-93-5p, hsa-miR-939-3p, hsa-miR-940, hsa-miR-9500, hsa-miR-96-5p, hsa-miR-98-3p, hsa-miR-98-5p
